Organism: Mus musculus
Source: Gene Ontology annotations
Aspect: biological process
Evidence codes: IDA direct assay; IEA electronic annotation; ISO sequence orthology; ISS sequence or structural similarity

Genes annotated directly (5):
- Paqr4 (progestin and adipoQ receptor family member IV): involved in, IDA PMID:32291319; IEA; ISO
- Prkcd (protein kinase C, delta): involved in, ISS; IEA; ISO
- Samd8 (sterile alpha motif domain containing 8): involved in, ISS; IEA; ISO
- Sphk1 (sphingosine kinase 1): involved in, IEA
- Sphk2 (sphingosine kinase 2): involved in, IEA

Further genes annotated to more specific terms (11):
- Sirt3 (sirtuin 3)
- Gltp (glycolipid transfer protein)
- Ccn1 (cellular communication network factor 1)
- Pla2g6 (phospholipase A2, group VI)
- Ormdl1 (ORM1-like 1 (S. cerevisiae))
- Zfp750 (zinc finger protein 750)
- Enpp7 (ectonucleotide pyrophosphatase/phosphodiesterase 7)
- Ormdl3 (ORM1-like 3 (S. cerevisiae))
- Sgms1 (sphingomyelin synthase 1)
- Ormdl2 (ORM1-like 2 (S. cerevisiae))
- Smpd3 (sphingomyelin phosphodiesterase 3, neutral)

GO term: regulation of ceramide biosynthetic process
Any process that modulates the frequency, rate or extent of a ceramide biosynthetic process.
Identifier: GO:2000303
Synonyms: regulation of ceramide anabolism; regulation of ceramide biosynthesis; regulation of ceramide formation; regulation of ceramide synthesis
Parent terms: is a regulation of sphingolipid biosynthetic process
Regulates: regulates ceramide biosynthetic process
Child terms with annotated genes: regulation of glucosylceramide biosynthetic process (2); negative regulation of ceramide biosynthetic process (4); positive regulation of ceramide biosynthetic process (8)
